# Slc25a21

Organism: Mus musculus
Source: miEAA, miRTarBase mature

microRNAs (7):
- mmu-miR-466d-5p
- mmu-miR-466i-5p
- mmu-miR-466k
- mmu-miR-466l-5p
- mmu-miR-466n-5p
- mmu-miR-592-5p
- mmu-miR-669n
